Organism: Homo sapiens
Source: Harmonizome dataset GO Biological Process Annotations 2015
Set type: biological process

Genes (465):
AIF1, AKT1, AKT2, ANAPC1, ANAPC10, ANAPC11, ANAPC15, ANAPC2, ANAPC4, ANAPC5, ANAPC7, ANKRD17, ANLN, ANXA1, APC, APEX1, APP, ATM, ATP2B4, ATRX, AURKA, AURKAIP1, AURKB, AURKC, AXIN2,
BBS4, BCL2, BECN1, BID, BIN1, BIRC6, BMP4, BMP7, BORA, BRCA1, BRCA2, BRD4, BRD7, BTC, BUB1, BUB1B, BUB3, CALR, CAMK2B, CAMK2D, CASP2, CAV2, CCAR2, CCDC8, CCN2,
CCNA1, CCNA2, CCNB1, CCNB3, CCND1, CCNF, CCNK, CCP110, CD28, CDC16, CDC20, CDC23, CDC25B, CDC25C, CDC26, CDC27, CDC42, CDC45, CDC5L, CDC6, CDC7, CDC73, CDCA5, CDK10, CDK13,
CDK2, CDK4, CDK5, CDK5R1, CDK5RAP2, CDK9, CDKN1A, CDKN1B, CDKN2B, CDT1, CENPE, CENPF, CENPV, CEP131, CEP76, CETN2, CHEK1, CHEK2, CHMP1A, CHMP1B, CHMP2A, CHMP2B, CHMP4B, CHMP4C, CHMP5,
CHORDC1, CIT, CLSPN, COP1, CPAP, CRADD, CRLF3, CRY1, CSNK2A1, CSNK2A2, CSPP1, CTC1, CTCF, CTDSP1, CTDSP2, CTDSPL, CTNNB1, CUL3, CUL4A, CUL4B, CUL7, CUL9, CXCR5, CYP1A1, DAB2IP,
DACT1, DAPK3, DAZL, DBF4B, DDB1, DDX39B, DDX3X, DLGAP5, DMRT1, DRD2, DRD3, DUSP1, DYNC1LI1, E2F1, E2F7, E2F8, E4F1, ECD, ECT2, EDN1, EDN3, EGF, ENTR1, EPGN, ERCC2,
ERCC3, EREG, ESPL1, EZH2, FAP, FBXO31, FBXO43, FBXO5, FBXO7, FBXW7, FEM1B, FGF10, FGF8, FGFR2, FGFR3, FHL1, FLCN, FOXM1, FOXO4, FZR1, GATA6, GEN1, GIGYF2, GIPC1, GIT1,
GML, GPER1, GPR15LG, GPR3, GTSE1, HACD1, HASPIN, HDAC8, HMGA2, HMGN5, HORMAD1, HOXA13, HSF1, HUS1, HUS1B, ID2, IGF1, IGF1R, IGF2, IL1A, IL1B, ILKAP, INO80, INS, INSM1,
INSR, JADE1, KANK2, KCNA5, KCNH5, KIF11, KIF14, KIF20B, KIF23, KIF3B, KLHL21, KLHL22, KNTC1, L3MBTL1, LCMT1, LIF, LRP5, LSM10, LSM11, MACROH2A1, MAD1L1, MAD2L1, MAD2L1BP, MAD2L2, MAP10,
MAP9, MDM2, MDM4, MED1, MED25, MEPCE, MIF, MLXIPL, MOS, MRE11, MRGPRX2, MSH2, MSX1, MSX2, MTBP, MUC1, MYBBP1A, MYO16, MYOG, NACC2, NAE1, NANOS2, NDRG1, NEK10, NEK2,
NEK6, NEUROD1, NEUROG1, NME6, NPM1, NPM2, NSMCE2, NUBP1, NUDT16, NUSAP1, OBSL1, OR1A2, OR2A4, OSM, OVOL1, PARP3, PBX1, PCID2, PDCD6IP, PDE3A, PDGFB, PDGFRB, PDPN, PDXP, PHIP,
PHOX2B, PID1, PIDD1, PIN1, PIWIL2, PKD1, PKD2, PKHD1, PKIA, PKMYT1, PKN2, PKP4, PLCB1, PLK1, PLK2, PLK3, PLK4, PLK5, PLRG1, PML, PPP1R1C, PPP1R9B, PRDM9, PRKACA, PRKAR1A,
PRKCE, PRKDC, PRMT2, PRMT5, PROX1, PRPF19, PRPF40A, PSMA1, PSMA2, PSMA3, PSMA4, PSMA5, PSMA6, PSMA7, PSMA8, PSMB1, PSMB10, PSMB11, PSMB2, PSMB3, PSMB4, PSMB5, PSMB6, PSMB7, PSMB8,
PSMB9, PSMC1, PSMC2, PSMC3, PSMC4, PSMC5, PSMC6, PSMD1, PSMD10, PSMD11, PSMD12, PSMD13, PSMD14, PSMD2, PSMD3, PSMD4, PSMD5, PSMD6, PSMD7, PSMD8, PSMD9, PSME1, PSME2, PSME3, PSME4,
PSMF1, PSMG2, PSRC1, PTEN, PTPN6, RAB11A, RAB6C, RACGAP1, RAD1, RAD51B, RAD51C, RB1, RCC1, RCC2, RFWD3, RGCC, RHNO1, RHOA, RINT1, RNASEH2B, RNF112, RNF4, ROCK2, RPA2, RPRD1B,
RPS27A, RPS27L, RPS6KA2, RRP8, RXFP3, SBDS, SENP2, SENP6, SETMAR, SFRP1, SH2B1, SIN3A, SIRT2, SIX3, SLC25A33, SLFN11, SMARCA4, SMC1A, SMC3, SMC5, SOX11, SOX15, SOX4, SOX9, SPAST,
SPICE1, SSTR5, STAG2, STIL, STRA8, STXBP4, SUSD2, SVIL, TAS1R2, TAS2R13, TERF1, TERF2, TEX14, TFAP4, TGFA, TGFB1, THOC1, THOC5, TICRR, TIPIN, TJP3, TMEM67, TMOD3, TNF, TOM1L1,
TOM1L2, TP53, TP63, TP73, TPR, TPX2, TRIAP1, TRIM37, TTK, TXLNG, UBA52, UBB, UBC, UBE2B, UBE2C, UBE2D1, UBE2E1, UBE2E2, UHRF2, USP19, USP44, USP47, VPS4A, VPS4B, WAPL,
WEE2, WIZ, WNT10B, WNT4, WNT5A, XPC, XPO1, XRCC3, ZFYVE19, ZNF16, ZNF207, ZNF268, ZNF655, ZNHIT1, ZW10

Gene list: regulation of cell cycle process
Any process that modulates a cellular process that is involved in the progression of biochemical and morphological phases and events that occur in a cell during successive cell replication or nuclear replication events. (Gene Ontology, GO_0010564)
Link: http://amigo.geneontology.org/amigo/term/GO:0010564
